Organism: Mus musculus
Source: Gene Ontology annotations
Aspect: molecular function
Evidence codes: IEA electronic annotation; ISO sequence orthology; ISS sequence or structural similarity

Genes annotated directly (2):
- Flad1 (flavin adenine dinucleotide synthetase 1): enables, IEA; ISS; ISO
- Nudt6 (nudix hydrolase 6): enables, IEA; ISS; ISO

GO term: FAD diphosphatase activity
Catalysis of the reaction: FAD + H2O = AMP + FMN.
Identifier: GO:0047884
Synonyms: FAD pyrophosphatase activity; FAD pyrophosphohydrolase activity
Parent terms: is a dinucleotide phosphatase activity
